dorsal mesothoracic disc
Drosophila melanogaster, FlyBase phenotype annotations (phenotypic class, or the anatomical structure affected)

Genes whose perturbation gives this phenotype (10):
- chn (charlatan): chn<ECJ1> (somatic clone) PMID:15703278
- coro (Coronin): coro<ex6> PMID:15090595
- H (Hairless): H<A> PMID:10508611
- hep (hemipterous): hep<r75> PMID:10884420
- l(2)gl (lethal (2) giant larvae): l(2)gl<334> PMID:14657233
- mTor (mechanistic Target of rapamycin): mTor<ΔP> PMID:11069888
- N (Notch): N<l1N-ts1> (conditional ts) PMID:16049109; N<int.hs> PMID:12771124
- Su(H) (Suppressor of Hairless): Su(H)<del47> PMID:12642500
- tkv (thickveins): tkv<xtr> (somatic clone) PMID:15774762; tkv<xtr> (apical, somatic clone) PMID:15774762
- usp (ultraspiracle): usp<2> (somatic clone) PMID:10683169; usp<3> (somatic clone) PMID:10683169
